Organism: Xenopus laevis
Source: Gene Ontology annotations
Aspect: molecular function
Evidence codes: IEA electronic annotation; ISS sequence or structural similarity

Genes annotated directly (1):
- ggact.L (gamma-glutamylamine cyclotransferase L homeolog): enables, IEA; ISS

GO term: gamma-glutamylaminecyclotransferase activity
Catalysis of the reaction: epsilon-(L-gamma-glutamyl)-L-lysine = L-lysine + 5-oxo-L-proline.
Identifier: GO:0061929
Parent terms: is a amidine-lyase activity
